microRNA set: MLLT6
Species: Homo sapiens
Database: miEAA, miRTarBase mature

microRNAs (38):
- hsa-miR-103a-3p
- hsa-miR-129-5p
- hsa-miR-1303
- hsa-miR-1324
- hsa-miR-1468-3p
- hsa-miR-15a-5p
- hsa-miR-15b-5p
- hsa-miR-16-5p
- hsa-miR-1910-3p
- hsa-miR-195-5p
- hsa-miR-23b-3p
- hsa-miR-3166
- hsa-miR-342-3p
- hsa-miR-3680-3p
- hsa-miR-377-3p
- hsa-miR-4329
- hsa-miR-4477a
- hsa-miR-450b-5p
- hsa-miR-4514
- hsa-miR-4524b-3p
- hsa-miR-4643
- hsa-miR-4692
- hsa-miR-483-5p
- hsa-miR-507
- hsa-miR-518a-5p
- hsa-miR-527
- hsa-miR-543
- hsa-miR-548aj-5p
- hsa-miR-548aw
- hsa-miR-548f-5p
- hsa-miR-548g-5p
- hsa-miR-548x-5p
- hsa-miR-557
- hsa-miR-603
- hsa-miR-6511a-5p
- hsa-miR-8485
- hsa-miR-877-3p
- hsa-miR-93-5p
